Gene list: Defective Factor IX Causes Hemophilia B
Species: Homo sapiens
Database: Enrichr library Reactome Pathways 2024
Set type: genes taking part in a curated pathway
Resource: https://reactome.org/download-data

Genes (9):
- F10 (coagulation factor X)
- F11 (coagulation factor XI)
- F8 (coagulation factor VIII)
- F9 (coagulation factor IX)
- GGCX (gamma-glutamyl carboxylase)
- GP1BA (glycoprotein Ib platelet subunit alpha)
- GP1BB (glycoprotein Ib platelet subunit beta)
- GP5 (glycoprotein V platelet)
- GP9 (glycoprotein IX platelet)
